Organism: Saccharomyces cerevisiae
Source: YeastEnrichr library GO Cellular Component 2018
Set type: genes annotated to a Gene Ontology cellular component

Genes (23):
AXL2, BNI4, BNI5, BUD4, CDC10, CDC11, CDC12, CDC3, CDC42, ELM1, HOF1, HSL1, HSL7, KCC4, SHS1, SIZ1, SKT5, SMT3, SNF1, SPR28, SPR3, SYP1, UTR2

Set: septin ring (GO:0005940)
